Macrophage
Homo sapiens, Enrichr library Jensen TISSUES

Set type: genes or proteins expressed in a tissue or cell type
Resource: http://tissues.jensenlab.org/

Genes (31):
- ABCA10 (ATP binding cassette subfamily A member 10)
- ABCA6 (ATP binding cassette subfamily A member 6)
- ABCA7 (ATP binding cassette subfamily A member 7)
- ABCA9 (ATP binding cassette subfamily A member 9)
- B2M (beta-2-microglobulin)
- CASP1 (caspase 1)
- CCL22 (C-C motif chemokine ligand 22)
- CD14 (CD14 molecule)
- CES1 (carboxylesterase 1)
- CHIT1 (chitinase 1)
- CLEC4D (C-type lectin domain family 4 member D)
- CMPK1 (cytidine/uridine monophosphate kinase 1)
- COXFA4L3 (cytochrome c oxidase associated subunit FA4L3)
- EMILIN2 (elastin microfibril interfacer 2)
- FUOM (fucose mutarotase)
- GPD1 (glycerol-3-phosphate dehydrogenase 1)
- H3BPX4
- HBEGF (heparin binding EGF like growth factor)
- IL1B (interleukin 1 beta)
- JOSD2 (Josephin domain containing 2)
- M1AP (meiosis 1 associated protein)
- MAP4K3 (mitogen-activated protein kinase kinase kinase kinase 3)
- MAP4K4 (mitogen-activated protein kinase kinase kinase kinase 4)
- OSCAR (osteoclast associated Ig-like receptor)
- SIGLEC5 (sialic acid binding Ig like lectin 5)
- SLAMF7 (SLAM family member 7)
- SLC66A1 (solute carrier family 66 member 1)
- SOAT1 (sterol O-acyltransferase 1)
- TLR5 (toll like receptor 5)
- TMEM176B (transmembrane protein 176B)
- TYROBP (transmembrane immune signaling adaptor TYROBP)
